Organism: Danio rerio
Source: Gene Ontology annotations
Aspect: molecular function
Evidence codes: IBA biological aspect of ancestor

Genes annotated directly (1):
- tcap (titin-cap (telethonin)): enables, IBA

GO term: titin binding
Binding to titin, any of a family of giant proteins found in striated and smooth muscle. In striated muscle, single titin molecules span half the sarcomere, with their N- and C-termini in the Z-disc and M-line, respectively.
Identifier: GO:0031432
Parent terms: is a cytoskeletal protein binding
